Organism: Rattus norvegicus
Source: Gene Ontology annotations
Aspect: molecular function
Evidence codes: IBA biological aspect of ancestor; IEA electronic annotation; ISO sequence orthology

Genes annotated directly (1):
- Itpk1 (inositol-tetrakisphosphate 1-kinase): enables, IEA; IBA; ISO

GO term: inositol-3,4,5,6-tetrakisphosphate 1-kinase activity
Catalysis of the reaction: 1D-myo-inositol 3,4,5,6-tetrakisphosphate + ATP = 1D-myo-inositol 1,3,4,5,6-pentakisphosphate + ADP + H+.
Identifier: GO:0047325
Synonyms: inositol 3,4,5,6-tetrakisphosphate 1-kinase activity
Parent terms: is a inositol tetrakisphosphate kinase activity
